microRNA set: Sepsis
Species: Mus musculus
Database: miEAA, MNDR mature

microRNAs (14):
- mmu-miR-181b-1-3p
- mmu-miR-181a-1-3p
- mmu-miR-150-5p
- mmu-miR-181b-5p
- mmu-miR-181c-5p
- mmu-miR-181b-2-3p
- mmu-miR-181a-5p
- mmu-miR-181d-3p
- mmu-miR-223-3p
- mmu-miR-181a-2-3p
- mmu-miR-195a-5p
- mmu-miR-27a-3p
- mmu-miR-181c-3p
- mmu-miR-181d-5p
